GP1BA (Homo sapiens): relations recorded in curated interaction databases

GP1BA interacts with APEX1 (BioGRID) [PMID 28986522]; APP (BioGRID) [PMID 28943410]; CALM1 (BioGRID) [PMID 11468167]; CALM2 (BioGRID) [PMID 11468167]; CALM3 (BioGRID) [PMID 11468167]; CTSG (HPRD) [PMID 8400294]; DDIT3 (BioGRID) [PMID 21988832]; F11 (HPRD) [PMID 11696542]; F12 (IntAct/BioGRID/HPRD) [PMID 10801853, 25241761]; F2 (BIND/IntAct/HPRD) [PMID 2933256, 12855810, 12855811]; FLNA (IntAct/BioGRID/HPRD) [PMID 11700320, 18299448, 25241761]; FLNB (BioGRID/HPRD) [PMID 9651345]; GP1BB (BIND/IntAct/BioGRID/HPRD) [PMID 2557900, 7782333, 9325245, 12693941, 18674540, 18789323]; GP5 (BioGRID/HPRD) [PMID 1730602, 7782333]; GP9 (IntAct/BioGRID/HPRD) [PMID 1730602, 2436691, 2557900, 7782333, 12693941, 18674540 and 2 more]; ITGAM (HPRD) [PMID 10899906]; KNG1 (HPRD) [PMID 9269768]; LYN (BioGRID) [PMID 12393736]; NECTIN2 (IntAct/BioGRID) [PMID 29997244]; OPTN (HPRD) [PMID 9092683]; PIK3R1 (BioGRID) [PMID 10887121, 12393736, 18299448]; PRKN (BioGRID) [PMID 35256949]; RNF123 (BioGRID) [PMID 29676528]; SELP (BioGRID/HPRD) [PMID 10499919]; SRC (BioGRID) [PMID 12393736].
GP1BA interacts with TPST1 (HPRD) [PMID 7721887]; VWF (IntAct/BioGRID/HPRD) [PMID 2557900, 2690940, 7690774, 12183630, 15039442]; YWHAB (IntAct) [PMID 19558434]; YWHAE (IntAct) [PMID 19558434]; YWHAG (IntAct) [PMID 19558434]; YWHAH (IntAct) [PMID 19558434]; YWHAQ (IntAct) [PMID 19558434]; YWHAZ (IntAct/BioGRID/HPRD) [PMID 8631758, 9454760, 10627461, 10887121, 18299448, 19558434 and 1 more].
GP1BA is in a complex with CD47 (CORUM) [PMID 10429193]; CD9 (CORUM) [PMID 10429193]; FLNA (IntAct) [PMID 14681455, 16293600]; GP1BB (IntAct) [PMID 14681455, 16293600, 23336709, 25297919]; GP5 (IntAct) [PMID 14681455, 16293600, 23336709, 25297919]; GP9 (IntAct) [PMID 14681455, 16293600, 23336709, 25297919]; ITGA2B (CORUM) [PMID 10429193]; ITGB3 (CORUM) [PMID 10429193]; VWF (CORUM) [PMID 7887899].